Organism: Homo sapiens
Source: MSigDB 2026.2.Hs, GO biological process

Members (6):
DLD, DLST, MCEE, MMUT, OGDH, PCCA

Set: GOBP_SUCCINYL_COA_BIOSYNTHETIC_PROCESS
succinyl-CoA biosynthetic process
Exact source: GO:1901290
